# Aplasia of muscle

Organism: Homo sapiens
Source: DisGeNET, all sources
Class: Congenital Abnormality

Score 0.1 to 0.3 (4):
- CHRNA1 (cholinergic receptor nicotinic alpha 1 subunit)
- CHRND (cholinergic receptor nicotinic delta subunit)
- CHRNG (cholinergic receptor nicotinic gamma subunit)
- TRPV4 (transient receptor potential cation channel subfamily V member 4)

Score below 0.1, mostly text-mined (9):
- DMD (dystrophin)
- MPZ (myelin protein zero)
- NEB (nebulin)
- PYGM (glycogen phosphorylase, muscle associated)
- RNMT (RNA guanine-7 methyltransferase)
- CACNA1H (calcium voltage-gated channel subunit alpha1 H)
- USP18 (ubiquitin specific peptidase 18)
- TUBA8 (tubulin alpha 8)
- IFIH1 (interferon induced with helicase C domain 1)

UMLS: C0432185
